# gga-miR-12272-3p

Organism: Gallus gallus
Source: miRDB v6.0
Method: targets predicted by MirTarget, scored from 50 to 100; a score above 80 is most likely real

Predicted targets, score 80 to 90 (30):
- ANKRD12 (ankyrin repeat domain 12)
- ARID4B (AT-rich interaction domain 4B)
- ARL6IP1 (ADP ribosylation factor like GTPase 6 interacting protein 1)
- CELF4 (CUGBP Elav-like family member 4)
- CHST10 (carbohydrate sulfotransferase 10)
- DTNA (dystrobrevin alpha)
- ELAVL4 (ELAV like RNA binding protein 4)
- FBXO9 (F-box protein 9)
- FNDC1 (fibronectin type III domain containing 1)
- IRS2 (insulin receptor substrate 2)
- ITGA8 (integrin subunit alpha 8)
- KCNA2 (potassium voltage-gated channel subfamily A member 2)
- LATS2 (large tumor suppressor kinase 2)
- LOC419080 (olfactory receptor 51G2-like)
- LOC421415 (uncharacterized LOC421415)
- MAN1A2 (mannosidase alpha class 1A member 2)
- MAN1B1 (mannosidase alpha class 1B member 1)
- MTPN (myotrophin)
- NCAM1 (neural cell adhesion molecule 1)
- NOL10 (nucleolar protein 10)
- PAX6 (paired box 6)
- SERTAD4 (SERTA domain containing 4)
- SLC38A2 (solute carrier family 38 member 2)
- SON (SON DNA binding protein)
- SPAST (spastin)
- SYT14 (synaptotagmin 14)
- TMEM108 (transmembrane protein 108)
- UBE2G1 (ubiquitin conjugating enzyme E2 G1)
- ZFPM2 (zinc finger protein, FOG family member 2)
- ZNF143 (zinc finger protein 143)

Predicted targets, score 90 to 100 (21):
- NR1H3 (nuclear receptor subfamily 1 group H member 3)
- SETD7 (SET domain containing lysine methyltransferase 7)
- API5 (apoptosis inhibitor 5)
- TSHZ2 (teashirt zinc finger homeobox 2)
- ATG5 (autophagy related 5)
- MMP16 (matrix metallopeptidase 16)
- UBE2E3 (ubiquitin conjugating enzyme E2 E3)
- ZHX3 (zinc fingers and homeoboxes 3)
- UBE2W (ubiquitin conjugating enzyme E2 W (putative))
- MFSD14A (major facilitator superfamily domain containing 14A)
- ETFDH (electron transfer flavoprotein dehydrogenase)
- CLRN2 (clarin 2)
- MTMR10 (myotubularin related protein 10)
- LRBA (LPS responsive beige-like anchor protein)
- CABIN1 (calcineurin binding protein 1)
- SNX32 (sorting nexin 32)
- SCUBE1 (signal peptide, CUB domain and EGF like domain containing 1)
- CELF2 (CUGBP Elav-like family member 2)
- GPR155 (G protein-coupled receptor 155)
- CELF1 (CUGBP Elav-like family member 1)
- SLC44A5 (solute carrier family 44 member 5)

Transcript models since retired from RefSeq, score 80 or more (39):
- XM_015276672
- XM_015298037
- XM_015295296
- XM_015295295
- XM_015282785
- XM_015279600
- XM_015281327
- XM_415857
- XM_004935478
- XM_015276671
- XM_015298041
- XM_015289410
- XM_015283860
- XM_015283859
- XM_003641852
- XM_015276670
- XM_015295839
- XM_414415
- XM_015298038
- XM_015298036
- XM_015298035
- XM_015298034
- XM_015283817
- XM_004949811
- XM_015298040
- XM_004935338
- XM_015298033
- XM_015283857
- XM_015283854
- XM_015282623
- XM_015283815
- XM_015278293
- XM_015295840
- XM_015281331
- XM_003640519
- XM_015285306
- XM_015298043
- XM_015286879
- XM_421038
